Pinus taeda: curated Gene Ontology annotations
Source: UniProt-GOA
Evidence codes: EXP inferred from experiment; IDA direct assay; ISS sequence or structural similarity; NAS non-traceable author statement

4-coumarate-CoA ligase activity (molecular function, GO:0016207)
- 4CL (4-coumarate--CoA ligase): enables, ISS

cinnamyl-alcohol dehydrogenase activity (molecular function, GO:0045551)
- P41637 (Probable cinnamyl alcohol dehydrogenase): enables, ISS

coniferyl-alcohol dehydrogenase activity (molecular function, GO:0050268)
- P41637: enables, ISS

isocitrate lyase activity (molecular function, GO:0004451)
- ICL 8 (Isocitrate lyase): enables, ISS

magnesium ion binding (molecular function, GO:0000287)
- PT10 ((-)-alpha-terpineol synthase, chloroplastic): enables, IDA PMID:12623076
- PT1 ((-)-alpha-pinene synthase, chloroplastic): enables, IDA PMID:12623076
- PT30 ((+)-alpha-pinene synthase, chloroplastic): enables, IDA PMID:12623076

metal ion binding (molecular function, GO:0046872)
- PT10: enables, IDA PMID:12623076
- PT1: enables, IDA PMID:12623076
- PT30: enables, IDA PMID:12623076

oxidoreductase activity, acting on NAD(P)H, oxygen as acceptor (molecular function, GO:0050664)
- PCBER (Phenylcoumaran benzylic ether reductase PT1): enables, IDA PMID:10066819; enables, IDA PMID:12369619

phenylalanine 4-monooxygenase activity (molecular function, GO:0004505)
- E5KBU3 (Phenylalanine 4-monooxygenase, chloroplastic): enables, EXP PMID:20959559

phenylalanine ammonia-lyase activity (molecular function, GO:0045548)
- PAL (Phenylalanine ammonia-lyase): enables, ISS

pinene synthase activity (molecular function, GO:0050550)
- PT1: enables, IDA PMID:12623076
- PT30: enables, IDA PMID:12623076

potassium ion binding (molecular function, GO:0030955)
- PT10: enables, IDA PMID:12623076
- PT1: enables, IDA PMID:12623076
- PT30: enables, IDA PMID:12623076

sesquiterpene synthase activity (molecular function, GO:0010334)
- PT5 (Alpha-farnesene synthase): enables, IDA PMID:12623076

terpene synthase activity (molecular function, GO:0010333)
- PT10: enables, IDA PMID:12623076

cell cortex (cellular component, GO:0005938)
- Q6J163 (Auxin-induced protein 5NG4): located in, IDA PMID:14722770

cytoplasm (cellular component, GO:0005737)
- Q6J163: located in, IDA PMID:14722770

glyoxysome (cellular component, GO:0009514)
- ICL 8: located in, ISS

plasma membrane (cellular component, GO:0005886)
- Q6J163: located in, NAS PMID:14722770

alpha-pinene biosynthetic process (biological process, GO:0046248)
- PT1: involved in, IDA PMID:12623076
- PT30: involved in, IDA PMID:12623076

auxin-activated signaling pathway (biological process, GO:0009734)
- Q6J163: involved in, IDA PMID:14722770

farnesyl diphosphate metabolic process (biological process, GO:0045338)
- PT5: involved in, IDA PMID:12623076

geranyl diphosphate metabolic process (biological process, GO:0033383)
- PT10: involved in, IDA PMID:12623076
- PT1: involved in, IDA PMID:12623076
- PT30: involved in, IDA PMID:12623076

lignan biosynthetic process (biological process, GO:0009807)
- PCBER: involved in, IDA PMID:12369619; involved in, IDA PMID:10066819

monoterpene biosynthetic process (biological process, GO:0043693)
- PT10: involved in, IDA PMID:12623076
